Organism: Homo sapiens
Source: TransmiR v3, literature

Regulated microRNAs, direction not stated (1):
- hsa-mir-766: PMID 23653361

Transcription factor: SIRT6 (sirtuin 6)
